Organism: Homo sapiens
Source: Enrichr library Virus-Host PPI P-HIPSTer 2020
Set type: human proteins that interact, or are predicted to interact, with a virus or viral protein
Resource: http://phipster.org/

Genes (28):
HSPA4 MSN BRCA1 EGFR KCNG1 CALM1 UBD PIK3R1 CSNK2A1 GRB2 PXN CTNNB1 UBC RPL13 CDK2 GSK3B VARS1 NCOR1 EZR ZNF263 CUL1 PSMD1 ARHGEF4 STAT3 ESR1
BAG3 SRC APP

Set: Louping ill virus capsid (core) protein
